Organism: Caenorhabditis elegans
Source: Alliance of Genome Resources disease annotations
Evidence codes: IEA electronic annotation

Associated genes (1):
- sma-6 (Serine/threonine-protein kinase receptor sma-6): implicated via orthology, IEA based on BMPR1A (Hsa)

Disease: hereditary mixed polyposis syndrome 2
A hereditary mixed polyposis syndrome that has material basis in heterozygous mutation in the BMPR1A gene on chromosome 10q23.2.
Identifier: DOID:0111686
Synonyms: HMPS2
Parent terms: is a autosomal dominant disease; is a hereditary mixed polyposis syndrome
